Organism: Homo sapiens
Source: Harmonizome dataset Roadmap Epigenomics Histone Modification Site Profiles
Set type: histone modification site profile
Association: gene-histone modification site profile associations by modification of histone near gene in cell or tissue
Measurement: histone DNA-binding by ChIP-seq

Genes (575):
OPA1, SLC35E1, THAP6, DDIT3, HTR5A, KY, IGFBP2, SLC25A3, GYS1, HTT-AS, ULK2, OTP, ITPRIP, ADPRS, PFDN2, MBD5, CSF3, DERL1, RASGRF1, RUNX3, TOP1MT, MT1DP, VPS37B, SACK1C, VAMP3,
MIR589, NPBWR2, CSHL1, CEP170, METTL6, REM2, SCAMP3, ORC6, SHH, CNPY1, LOC339529, ARPP19, MRPL55, SPHKAP, RPL29P2, RARG, B4GALT1, MCM3AP, PRDX6, IP6K3, H2AC11, H2BC11, STARD7, ATP5PB, CRISPLD2,
CSKMT, MAPKAPK5-AS1, BBIP1, TSSK2, MIR1257, RPS28, SENP2, TMEM121, ZBTB43, METTL1, SLC26A5, RBM14, CLN5, PLPP1, AXL, NAA38, PRMT7, BARHL1, C1orf122, LOC146513, EXOC8, ANKRD23, DEF6, AKAIN1, SNORA11B,
YARS1, DKK1, LOC100130357, AMER2, FAT2, RECQL, H2AZ2, MIR4521, MIR3659, CLSTN3, SEMA3G, SCAF4, INPP5K, DMRT2, NCDN, FARSA, KPNA5, KIF3A, PAQR5, LOC100506023, ZNF696, ZNF436, MYO7A, NRP1, PTGS1,
RNF19B, SNORA75, HTR2C, ZFR, PITPNB, ASPSCR1, EAF1, RPS5, C1orf115, H2AC6, RAD52, MAD2L1BP, GTF2IRD1, DNAJC5, USP19, TMEM198B, CEBPZ, MIR1204, MIR4793, SNORD12B, ZNF296, KATNB1, PDZD7, RNF34, TMEM200C,
ANKHD1, UBE3B, ZIC4, HID1, PEMT, ARHGAP12, C15orf40, TMEM277P, C5orf46, FBXW11, NAA50, KSR2, PLCXD3, GADD45B, RPS23, SYNGR3, GPR135, DNAAF2, NEUROG1, SRMS, HGFAC, CSAD, USP5, TIMM44, MIR183,
ANAPC16, GPR35, FAM120B, CDK19, TTC17, MIR3663, ZNF132, MIR22, NDUFA7, ZNF584, HADHB, PAX5, RGP1, PRLHR, PACSIN2, PSTPIP2, RAB11A, UNC50, SNORD86, RAD51D, TBCB, MDGA2, NMT1, WNT10B, AASS,
BRAP, FAT4, CNOT4, LYPLA2, H4C8, PCOLCE, DUOX1, SH3TC1, CENPM, PPIL4, GOLT1B, MIR3909, RBM14-RBM4, FREM1, RSBN1, VWA5B1, MIR33A, L1CAM, DUOXA1, RPL26L1, ZNF583, ATF4, ANKHD1-EIF4EBP3, MIR149, RPLP1,
GALR3, PRPF31, RAB37, RBBP8NL, DNAAF19, ECSIT, LINC02913, ADRA1A, PROM2, SNORD101, VPS35, HNRNPK, LRBA, RETSAT, LIPT1, APOC4, BTG2, TRHDE, LINC03042, CPT1C, SLFN11, MIRLET7A3, NDUFAF7, KLK4, RBM4,
RSRP1, PLCH2, FXN, AS3MT, ISL1, ELMOD3, ADAMTS14, SLC25A19, SMG7, NR4A2, SEC24D, MOGAT2, CHST6, SDF2L1, ARK2C, LINC02716, POLR2F, IPO4, MAPKAPK5, LUZP1, ENHO, HDAC11, MIR4284, NCSTN, PEX11B,
GOLIM4, CDH3, KRIT1, ASB3, RNFT2, MANBA, ACADVL, ERLEC1, SLC15A3, CA5BP1, SLFNL1, F2RL1, CDA, FLJ36000, SCN4A, ECI1, BMERB1, DPYSL3, IFITM5, PSMD3, RYR2, MIR4800, CFAP73, MIR648, JAK2,
WDR77, CTSL, ATP2A1, RB1CC1, APOC4-APOC2, PABPC1L, LIMD1, JTB, NAP1L5, KRT78, COL2A1, MXI1, DENND4B, PLPP6, SEC63, ZNF436-AS1, GPR162, SGSM1, CHCHD4, WASF1, MIR4748, ANXA6, POLD1, MOCOS, ANKLE2,
MUC1, RUVBL2, ATF5, ARPC2, ALG2, MIR3687-1, TAF6L, RMI1, PRG2, TCP1, RAD54L, GPR31, SNORD35B, MIR145, GIPC1, ALOX5, SLC39A6, DDX47, SMIM5, LOC648691, NPM2, FAAH, HADHA, ELP2, SPACA6,
DNAJB9, NKX2-6, ADAMTS13, COPG1, CHLSN, ZNF394, LOC100268168, TMEM234, MIR135A1, LINC00523, ROCK1P1, MFSD2A, GDPD4, LOC646938, TACR1, GRIK5, ACTR3C, PAICS, OTOF, GLYR1, GPR101, PPAT, SPACA3, SPRING1, TSGA10,
MIR4429, RBL2, PRPF38B, C22orf23, SUGP1, PARP1, HTT, GMNN, KCTD10, TOX2, POLR2E, SLC7A6OS, CCL2, RNF138P1, SNORA64, GPR148, AMOTL2, NOP14, MIR125A, AGL, IL21R, THAP5, HIRA, EXOSC4, SNORA57,
TATDN2, ANKRD2, ARL6IP1, MIER2, SSUH2, SMARCC1, CSNK1E, SNORA44, MIR182, NCBP2, RRM2, SNORA16A, FNTB, RCCD1, PCDH8, TBX20, TCTN3, PRR14, TMEM204, CLDN3, HK2, DCAF6, PDLIM1, SHOC2, LHX5,
EFTUD2, TMTC2, TCAF1, ZNF260, CBS, ATPSCKMT, CHCHD5, TMEM127, CCT3, SCN3B, MARK1, RDH5, MIR1234, GAD1, SNORA5B, SGPP2, MYLK-AS1, PRCP, NLGN2, PMVK, ADAM22, KCNK1, RPL15, TBR1, SNORD105,
RPS6, PPP1R1B, CYB5D1, TFPT, KANSL2, PNPLA6, SNX16, NXNL2, OGG1, ZRANB2-AS1, MIR4312, NODAL, MIR4729, ACSL6, CYB5A, LRIG1, HES7, MIR600, ACP4, CLDN4, TAL1, GSN, MIR124-2, ASB13, HASPIN,
DNAJC14, CEP131, TUB, ATP1A2, MIR1227, SLC16A11, LOC100506801, HSPB7, ATP6V1B1, MEOX2, OPCML, SLC35F6, PALM2AKAP2, MIR4658, FAM149A, ASMT, EML4, NEK9, OBI1, CDKL2, COA5, AP2B1, SNORD88B, MPP1, TMEM147,
TMEM208, YIF1B, FYCO1, RPS3A, GALR2, GNRHR2, MRNIP, CCT5, RAVER1, STARD3, C16orf54, TIMM17A, MIR1539, PARP16, TMEM9, AHSA1, NKIRAS1, XKR8, PIP5K1B, DDX1, LOC339807, JADE2, ATAD2B, CPNE6, NIT1,
DBX1, DCAF17, HMGA2, ANKRD13A, PTDSS1, WNT8A, RCHY1, DEDD, TTC28-AS1, TES, C20orf203, SLC6A5, CGREF1, ZNF831, MSMP, FLJ43879, SNAP25, INTS15, BMX, FEM1B, RFFL, SLC45A4, CDC27, SFXN3, MTF1,
USO1, HR, DACT1, PDCL3, LOC100131496, P4HA3, MIR3939, BTBD9, SELENOS, RPL8, PACC1, ACAD10, HOXB2, LIN28A, UTP3, ANKIB1, AJUBA, MTERF3, AVP, TCTA, ZNF611, SHANK1, ISCA1, ECRG4, UBE2QL1,
ERBB4, ANKRD42, ZNF683, KCNV1, UBA1, CEP70, TIMM13, VSX2, TRIM62, C18orf32, TRIP6, NAT10, FBXL9P, SHC4, MIR431, MNT, TMEM43, SEC61B, LDHA, CALY, TTBK1, ESX1, MRPL18, JMJD1C, KIF12

Set: H4K20me1_H9
